# bile acid:sodium symporter activity

Organism: Mus musculus
Source: Gene Ontology annotations
Aspect: molecular function
Evidence codes: IBA biological aspect of ancestor; IEA electronic annotation; ISO sequence orthology

Enables the transfer of a solute or solutes from one side of a membrane to the other according to the reaction: bile acid(out) + Na+(out) = bile acid(in) + Na+(in).

Genes annotated directly (2):
- Slc10a1 (solute carrier family 10 (sodium/bile acid cotransporter family), member 1): enables, IBA; ISO
- Slc10a2 (solute carrier family 10, member 2): enables, IBA; ISO; IEA

Genes annotated directly: enables, IBA (4):
Slc10a6, Slc10a4, Slc10a3, Slc10a5

Identifier: GO:0008508
Synonyms: sodium/bile acid symporter activity
Parent terms: is a organic acid:sodium symporter activity; is a bile acid transmembrane transporter activity; is a secondary active monocarboxylate transmembrane transporter activity
